microRNA set: regulation of blood vessel remodeling (GO:0060312)
Species: Homo sapiens
Database: miEAA, GO Annotations mature

microRNAs (1):
- hsa-miR-29b-3p
